Organism: Homo sapiens
Source: Blood transcription modules (Li and others, 2014)

Genes (10):
- VAV1 (vav guanine nucleotide exchange factor 1)
- VCAM1 (vascular cell adhesion molecule 1)
- PLCG1 (phospholipase C gamma 1)
- PIK3CD (phosphatidylinositol-4,5-bisphosphate 3-kinase catalytic subunit delta)
- ITGAL (integrin subunit alpha L)
- TXK (TXK tyrosine kinase)
- ITGA4 (integrin subunit alpha 4)
- PRKCB (protein kinase C beta)
- ITK (IL2 inducible T cell kinase)
- ITGB2 (integrin subunit beta 2)

Module: integrin mediated leukocyte migration (M39)
